Gene set: peripartum cardiomyopathy
Species: Homo sapiens
Database: Harmonizome dataset DISEASES Text-mining Gene-Disease Association Evidence Scores
Set type: disease
Association: gene-disease associations from automated text-mining of biomedical literature
Measurement: association by text-mining

Genes (38):
- ACE (angiotensin I converting enzyme)
- CTSD (cathepsin D)
- MIR146A (microRNA 146a)
- HMX2 (H6 family homeobox 2)
- TRAPPC9 (trafficking protein particle complex subunit 9)
- BNIP3L (BCL2 interacting protein 3 like)
- HTR4 (5-hydroxytryptamine receptor 4)
- PRL (prolactin)
- MYH6 (myosin heavy chain 6)
- BAG3 (BAG cochaperone 3)
- HBD (hemoglobin subunit delta)
- IRAK1 (interleukin 1 receptor associated kinase 1)
- HBB (hemoglobin subunit beta)
- CRP (C-reactive protein)
- KCNH2 (potassium voltage-gated channel subfamily H member 2)
- MYBPC3 (myosin binding protein C3)
- MYH7 (myosin heavy chain 7)
- IDS (iduronate 2-sulfatase)
- STAT3 (signal transducer and activator of transcription 3)
- LIG3 (DNA ligase 3)
- DRD2 (dopamine receptor D2)
- ADRB1 (adrenoceptor beta 1)
- ATP2C1 (ATPase secretory pathway Ca2+ transporting 1)
- WDFY2 (WD repeat and FYVE domain containing 2)
- IL6 (interleukin 6)
- TTN (titin)
- TNNT2 (troponin T2, cardiac type)
- FGD1 (FYVE, RhoGEF and PH domain containing 1)
- SCN5A (sodium voltage-gated channel alpha subunit 5)
- PSEN2 (presenilin 2)
- CD79A (CD79a molecule)
- ERBB4 (erb-b2 receptor tyrosine kinase 4)
- CD83 (CD83 molecule)
- TNF (tumor necrosis factor)
- NPPB (natriuretic peptide B)
- CDX2 (caudal type homeobox 2)
- CCR7 (C-C motif chemokine receptor 7)
- GSK3B (glycogen synthase kinase 3 beta)
